Organism: Homo sapiens
Source: SynGO expert annotations, shown on human orthologs

Genes annotated directly (31):
- NLGN2 (neuroligin 2): (Cultured neurons, Non-neuronal tissue, Over-expression, Confocal) PMID 10892652
- LRFN5 (leucine rich repeat and fibronectin type III domain containing 5): (Cultured neurons, Non-neuronal tissue, RNAi / shRNA, Over-expression, Confocal, Whole-cell patch clamp) PMID 20410109
- WNT3A (Wnt family member 3A): (Cultured neurons, Over-expression, Confocal) PMID 19883499
- ATG9A (autophagy related 9A): (Intact tissue, Genetic transformation, Confocal) PMID 27396362
- LRFN4 (leucine rich repeat and fibronectin type III domain containing 4): (Cultured neurons, Non-neuronal tissue, RNAi / shRNA, Over-expression, Confocal, Whole-cell patch clamp) PMID 20410109
- FZD1 (frizzled class receptor 1): (Cultured neurons, Over-expression, Confocal) PMID 19883499
- ARF6 (ARF GTPase 6): (Cultured neurons, RNAi / shRNA, Over-expression, Confocal) PMID 16672654
- NRXN1 (neurexin 1): (Cultured neurons, Over-expression, Confocal) PMID 17360903
- NTRK3 (neurotrophic receptor tyrosine kinase 3): (Intact tissue, Cultured neurons, Over-expression, Confocal) PMID 21262467
- SLITRK1 (SLIT and NTRK like family member 1): (Cultured neurons, Non-neuronal tissue, RNAi / shRNA, Over-expression, Confocal) PMID 23345436
- LRRC4B (leucine rich repeat containing 4B): (Cultured neurons, RNAi / shRNA, Over-expression, Confocal, Whole-cell patch clamp) PMID 19252495
- FARP1 (FERM, ARH/RhoGEF and pleckstrin domain protein 1): (Cultured neurons, RNAi / shRNA, Over-expression, Confocal) PMID 23209303
- SLITRK2 (SLIT and NTRK like family member 2): (Cultured neurons, Non-neuronal tissue, RNAi / shRNA, Over-expression, Confocal) PMID 23345436
- GRID2 (glutamate ionotropic receptor delta type subunit 2): (Intact tissue, Cultured neurons, Non-neuronal tissue, Genetic transformation, Over-expression, Electron Microscopy, Confocal, Whole-cell patch clamp) PMID 20395510; (Cultured neurons, Non-neuronal tissue, Over-expression, Confocal) PMID 21410790
- LRRTM3 (leucine rich repeat transmembrane neuronal 3): (Intact tissue, Cultured neurons, Genetic transformation, RNAi / shRNA, Over-expression, Electron Microscopy, Confocal, Electrophysiology, Biochemical fractionation) PMID 26776509
- NRG1 (neuregulin 1): (Intact tissue, Cultured neurons, Genetic transformation, Over-expression, Confocal, Field recordings) PMID 20393464
- CLSTN3 (calsyntenin 3): (Intact tissue, Cultured neurons, Non-neuronal tissue, RNAi / shRNA, Over-expression, Confocal, Whole-cell patch clamp) PMID 24613359
- IL1RAPL2 (interleukin 1 receptor accessory protein like 2): (Cultured neurons, Non-neuronal tissue, Over-expression, Confocal) PMID 21926414
- SLITRK3 (SLIT and NTRK like family member 3): (Cultured neurons, Non-neuronal tissue, RNAi / shRNA, Over-expression, Confocal) PMID 23345436; (Intact tissue, Cultured neurons, Genetic transformation, RNAi / shRNA, Over-expression, Confocal, Whole-cell patch clamp) PMID 22286174
- MDGA1 (MAM domain containing glycosylphosphatidylinositol anchor 1): (Cultured neurons, Non-neuronal tissue, Over-expression, Confocal, Whole-cell patch clamp) PMID 28641112
- LRRTM1 (leucine rich repeat transmembrane neuronal 1): (Cultured neurons, Non-neuronal tissue, Over-expression, Wide-field fluorescence) PMID 19285470
- GPC4 (glypican 4): (Cultured neurons, RNAi / shRNA, Over-expression, Confocal) PMID 23911103
- MDGA2 (MAM domain containing glycosylphosphatidylinositol anchor 2): (Intact tissue, Cultured neurons, Non-neuronal tissue, Genetic transformation, Over-expression, Confocal, Whole-cell patch clamp) PMID 27608760
- NTNG2 (netrin G2): (Cultured neurons, Non-neuronal tissue, Over-expression, Confocal) PMID 16980967
- CBLN1 (cerebellin 1 precursor): (Intact tissue, Cultured neurons, Non-neuronal tissue, Genetic transformation, Over-expression, Electron Microscopy, Confocal, Whole-cell patch clamp) PMID 20395510; (Cultured neurons, Over-expression, Confocal) PMID 21410790
- IL1RAPL1 (interleukin 1 receptor accessory protein like 1): (Cultured neurons, Non-neuronal tissue, Over-expression, Confocal) PMID 21926414
- WNT7A (Wnt family member 7A): (Cultured neurons, RNAi / shRNA, Over-expression, Antagonist / agonist, Confocal) PMID 20530549
- IGSF11 (immunoglobulin superfamily member 11): (Intact tissue, Genetic transformation, Confocal, Electron Microscopy) PMID 34261648
- LRFN3 (leucine rich repeat and fibronectin type III domain containing 3): (Cultured neurons, Non-neuronal tissue, Genetic transformation, Over-expression, Confocal, Whole-cell patch clamp, IP + WB/MSMS) PMID 27480238
- IL1RAP (interleukin 1 receptor accessory protein): (Cultured neurons, RNAi / shRNA, Over-expression, Confocal) PMID 22357843; (Cultured neurons, Non-neuronal tissue, RNAi / shRNA, Over-expression, Confocal) PMID 22357843
- APP (amyloid beta precursor protein): (Cultured neurons, Non-neuronal tissue, Genetic transformation, Over-expression, Confocal) PMID 19726636

Synaptic term: regulation of presynapse assembly
Identifier: GO:1905606
Parent terms: under regulation of synapse assembly
